Disease: long QT syndrome 11
Species: Homo sapiens
Database: Alliance of Genome Resources disease annotations
Description: A long QT syndrome that has material basis in dominant inheritance of mutation in the AKAP9 gene on chromosome 7q21.2.
Identifier: DOID:0110652
Synonyms: AKAP9-RELATED CONDITION; LQT11
Parent terms: is a autosomal dominant disease; is a long QT syndrome
Evidence codes: IAGP association of genotype and phenotype

Associated genes (1):
- AKAP9 (A-kinase anchoring protein 9): implicated, IAGP
